Organism: Homo sapiens
Source: Enrichr library Jensen DISEASES Curated 2025
Set type: genes associated with a disease
Resource: http://diseases.jensenlab.org/

Genes (9):
ARX CDKL5 KCNB1 KCNT1 PNKP SCN1A SCN8A STXBP1 TBC1D24

Gene set: DEVELOPMENTAL AND EPILEPTIC ENCEPHALOPATHY
